Organism: Homo sapiens
Source: BloodGen3 blood transcription modules
Method: co-expression across 16 blood transcriptome conditions

Genes (12):
- RPS15A (ribosomal protein S15a)
- LOC388621
- RPL27A (ribosomal protein L27a)
- FAU (FAU ubiquitin like and ribosomal protein S30 fusion)
- LOC391656
- RPS3A (ribosomal protein S3A)
- HLA-DRA (major histocompatibility complex, class II, DR alpha)
- RPS6 (ribosomal protein S6)
- PFDN5 (prefoldin subunit 5)
- LOC388532
- RPL31 (ribosomal protein L31)
- LOC731640

Module: M14.80 Protein synthesis
Module aggregate: A1
